GO term: intracellular manganese ion homeostasis
Species: Saccharomyces cerevisiae S288C
Database: Gene Ontology annotations
Description: A homeostatic process involved in the maintenance of a steady state level of manganese ions within a cell.
Identifier: GO:0030026
Synonyms: cellular manganese ion homeostasis
Parent terms: is a intracellular monoatomic cation homeostasis; is a manganese ion homeostasis
Aspect: biological process
Evidence codes: IBA biological aspect of ancestor; IEA electronic annotation; IGI genetic interaction; IMP mutant phenotype

Genes annotated directly (11):
- ATX2 (Mn(2+) transporter ATX2): involved in, IMP PMID:8887660
- CCC1 (Ccc1p): involved in, IMP PMID:8866476; IEA
- GDT1 (putative ribosome biosynthesis protein GDT1): involved in, IGI with PMR1 PMID:29632074; IMP PMID:29632074
- MAM3 (Mam3p): involved in, IMP PMID:15498024
- PER1 (Per1p): involved in, IMP PMID:9560393
- PMR1 (Ca(2+)/Mn(2+)-transporting P-type ATPase PMR1): involved in, IGI with GDT1 PMID:29632074; IMP PMID:29632074
- SMF1 (divalent metal ion transporter SMF1): involved in, IMP PMID:8643535; IBA
- SMF2 (divalent metal ion transporter SMF2): involved in, IMP PMID:11602606; IBA
- SMF3 (putative divalent metal ion transporter SMF3): involved in, IBA
- SPF1 (ion-transporting P-type ATPase SPF1): involved in, IMP PMID:24392018
- YPK9 (putative acid anhydride hydrolase): involved in, IMP PMID:24603074
